GO term: positive regulation of lysosomal protein catabolic process
Species: Rattus norvegicus
Database: Gene Ontology annotations
Description: Any process that activates or increases the frequency, rate or extent of lysosomal protein catabolic process.
Identifier: GO:1905167
Synonyms: positive regulation of cellular protein breakdown in lysosome; positive regulation of cellular protein catabolic process in lysosome; positive regulation of cellular protein catabolism in lysosome; positive regulation of cellular protein degradation in lysosome; positive regulation of lysosomal protein catabolism; positive regulation of lysosomal protein degradation
Parent terms: is a positive regulation of protein catabolic process in the vacuole; is a regulation of lysosomal protein catabolic process
Regulates: positively regulates lysosomal protein catabolic process
Aspect: biological process
Evidence codes: IEA electronic annotation; ISO sequence orthology

Genes annotated directly (1):
- Marchf2 (membrane associated ring-CH-type finger 2): involved in, IEA; ISO

Genes annotated directly: involved in, ISO (4):
- Laptm5 (lysosomal protein transmembrane 5)
- Ldlr (low density lipoprotein receptor)
- Lrp1 (LDL receptor related protein 1)
- Lrp2 (LDL receptor related protein 2)
